Organism: Homo sapiens
Source: Rat Genome Database disease ontology annotations
Evidence codes: IAGP association of genotype and phenotype

Genes annotated directly (1):
- ATP6AP2 (ATPase H+ transporting accessory protein 2): IAGP from ClinVar; IAGP from OMIM; IAGP from ClinVar PMID:25741868

Disease: congenital disorder of glycosylation type IIr
A congenital disorder of glycosylation type II that is characterized by infantile onset of liver failure, recurrent infections due to hypogammaglobulinemia, and cutis laxa and that has material basis in hemizygous mutation in the ATP6AP2 gene on chromosome Xp11.
Identifier: DOID:0051048
Synonyms: CDG2R; CDG IIr; CDGIIR
Parent terms: is a congenital disorder of glycosylation type II; is a X-linked recessive disease
